Organism: Mus musculus
Source: miEAA, miRTarBase mature

microRNAs (10):
mmu-miR-1197-3p, mmu-miR-129-5p, mmu-miR-301b-3p, mmu-miR-3077-3p, mmu-miR-509-5p, mmu-miR-5101, mmu-miR-665-3p, mmu-miR-666-3p, mmu-miR-667-3p, mmu-miR-673-3p

microRNA set: Arpc4
